Relations of Homo sapiens CDC25B in curated interaction databases, through Pathway Commons

CDC25B interacts with AATK (IntAct/BioGRID) [PMID 28065597]; AFDN (IntAct/BioGRID) [PMID 27173435]; AGAP1 (IntAct/BioGRID) [PMID 27173435]; ANKRD34A (IntAct/BioGRID) [PMID 27173435]; AR (BioGRID/HPRD) [PMID 11689696, 12569365, 15193457]; AURKA (HPRD) [PMID 15128871]; BCL2L1 (BIND) [PMID 15721256]; BRSK1 (HPRD) [PMID 15150265]; BRSK2 (BioGRID/HPRD) [PMID 15150265]; BTRC (IntAct/BioGRID) [PMID 15845771, 21807946, 25332235, 25900982, 26091241, 26496610 and 5 more]; CALU (BioGRID) [PMID 27432908]; CAMSAP2 (IntAct/BioGRID) [PMID 27173435]; CBY1 (IntAct/BioGRID) [PMID 27173435]; CCDC28A (BioGRID) [PMID 27432908]; CCNA2 (BioGRID) [PMID 21558810]; CCNB1 (BioGRID) [PMID 21558810, 27432908]; CDC14A (BioGRID) [PMID 20956543]; CDC20 (BioGRID) [PMID 27432908]; CDC5L (IntAct/BioGRID) [PMID 26496610]; CDK1 (BioGRID/HPRD) [PMID 9585407, 11516829, 21558810, 28869606, 30468767]; CDK16 (IntAct/BioGRID) [PMID 27173435]; CDK2 (IntAct/BioGRID) [PMID 7644510, 9840943, 16191191]; CDK3 (BioGRID) [PMID 27432908]; CDK5 (BioGRID) [PMID 11516829, 22899714]; CENPB (IntAct/BioGRID) [PMID 26496610].
CDC25B interacts with CGN (IntAct/BioGRID) [PMID 27173435]; CHEK1 (DIP/BioGRID/HPRD) [PMID 9278511]; CREBBP (HPRD) [PMID 11689696]; CSNK2A1 (BioGRID/HPRD) [PMID 12527891]; CSNK2B (HPRD) [PMID 12527891]; CUL1 (BioGRID) [PMID 27432908]; DCLK1 (IntAct/BioGRID) [PMID 27173435]; DDA1 (BioGRID) [PMID 37689310]; DENND1A (IntAct/BioGRID) [PMID 27173435]; DENND4C (IntAct/BioGRID) [PMID 27173435]; DEPDC1B (IntAct/BioGRID) [PMID 27173435]; DNAJC10 (BioGRID) [PMID 28675297]; DOCK2 (IntAct) [PMID 17353931]; DYNLL1 (BIND) [PMID 15897869]; E2F1 (BIND) [PMID 12808131]; EDC3 (IntAct/BioGRID) [PMID 27173435]; EIF4B (IntAct/BioGRID) [PMID 26496610]; EIF4E2 (IntAct/BioGRID) [PMID 27173435]; ESR1 (BioGRID/HPRD) [PMID 11689696]; FAM110A (IntAct/BioGRID) [PMID 27173435]; FAM110B (IntAct/BioGRID) [PMID 27173435]; FAM53C (IntAct/BioGRID) [PMID 27173435]; FBXW11 (IntAct/BioGRID) [PMID 19615732, 21807946, 22017875, 25332235, 25515538, 25900982 and 8 more]; FHL1 (BioGRID) [PMID 28094252]; FHL3 (HPRD) [PMID 12681290].
CDC25B interacts with FOXM1 (BioGRID) [PMID 15024056]; GAB2 (IntAct/BioGRID) [PMID 27173435]; GIGYF1 (IntAct/BioGRID) [PMID 27173435]; HDAC4 (IntAct/BioGRID) [PMID 27173435]; HRAS (DIP) [PMID 7744247]; IER5 (BioGRID) [PMID 30468767]; IFT56 (BioGRID) [PMID 28675297]; KAT2B (BioGRID/HPRD) [PMID 11689696]; KCTD12 (BioGRID) [PMID 28869606]; KCTD3 (IntAct/BioGRID) [PMID 27173435]; KIF13B (IntAct/BioGRID) [PMID 27173435]; KIF1C (IntAct/BioGRID) [PMID 27173435]; KRT31 (IntAct/BioGRID) [PMID 17353931]; KRT35 (IntAct/BioGRID) [PMID 17353931]; KRT85 (IntAct/BioGRID) [PMID 17353931]; KSR1 (IntAct/BioGRID) [PMID 27173435]; LIMA1 (IntAct/BioGRID) [PMID 27173435]; LRFN1 (IntAct/BioGRID) [PMID 27173435]; MAGI1 (IntAct/BioGRID) [PMID 27173435]; MAP3K21 (IntAct/BioGRID) [PMID 27173435]; MAPK14 (BIND/BioGRID/HPRD) [PMID 11333986, 15629715]; MAPK1IP1L (BioGRID) [PMID 27432908]; MAPK9 (BioGRID) [PMID 15629715]; MAPKAP1 (IntAct/BioGRID) [PMID 27173435]; MAPKAPK2 (BIND/BioGRID) [PMID 15629715].
CDC25B interacts with MAST3 (IntAct/BioGRID) [PMID 27173435]; MAT2A (BioGRID) [PMID 28675297]; MAX (BIND) [PMID 12808131]; MCL1 (BIND) [PMID 15721256]; MELK (IntAct/BioGRID/HPRD) [PMID 12400006, 27173435]; MSH2 (BioGRID) [PMID 28675297]; MSH6 (BioGRID) [PMID 28675297]; MTMR3 (BioGRID) [PMID 33961781]; MYC (BIND) [PMID 12808131]; NADK (IntAct/BioGRID) [PMID 27173435]; NAV1 (IntAct/BioGRID) [PMID 27173435]; NF1 (IntAct/BioGRID) [PMID 27173435]; PGR (BioGRID) [PMID 11689696]; PHB2 (IntAct/BioGRID) [PMID 17353931]; PHLDB2 (IntAct/BioGRID) [PMID 27173435]; PLEKHA5 (IntAct/BioGRID) [PMID 27173435]; PLEKHA7 (IntAct/BioGRID) [PMID 27173435]; PPM1F (IntAct/BioGRID) [PMID 27880917]; PPM1H (IntAct/BioGRID) [PMID 27173435]; PRMT1 (BioGRID) [PMID 27432908, 28675297]; PSME3 (IntAct/BioGRID) [PMID 27432908, 32296183]; RAB3IP (IntAct/BioGRID) [PMID 27173435]; RAF1 (DIP) [PMID 7744247]; RASAL2 (IntAct/BioGRID) [PMID 27173435]; RCN1 (BioGRID) [PMID 27432908].
CDC25B interacts with RTKN (IntAct/BioGRID) [PMID 27173435]; SFN (IntAct/HPRD) [PMID 15173315, 16672277, 36931259]; SH3BP4 (IntAct/BioGRID) [PMID 27173435]; SH3PXD2A (IntAct/BioGRID) [PMID 27173435]; SIPA1L1 (IntAct/BioGRID) [PMID 27173435]; SKP1 (BioGRID) [PMID 27432908]; SMC4 (BioGRID) [PMID 28675297]; SNRPC (BioGRID) [PMID 35271311]; SRGAP2 (IntAct/BioGRID) [PMID 27173435]; SRSF12 (IntAct/BioGRID) [PMID 27173435]; STK39 (BioGRID) [PMID 27432908]; SYDE1 (IntAct/BioGRID) [PMID 27173435]; TAF1 (BIND) [PMID 12808131]; TBC1D15 (BioGRID) [PMID 28675297]; TBC1D25 (IntAct/BioGRID) [PMID 27173435]; TCF21 (BIND) [PMID 15721256]; TESK2 (IntAct/BioGRID) [PMID 27173435]; TIAM1 (IntAct/BioGRID) [PMID 27173435]; USP21 (IntAct/BioGRID) [PMID 27173435]; WDR6 (IntAct/BioGRID) [PMID 26496610]; XPO1 (BioGRID) [PMID 26673895]; XPOT (BioGRID) [PMID 28675297]; YWHAB (BIND/IntAct/DIP/BioGRID/HPRD) [PMID 7644510, 10713667, 12871587, 15173315, 16672277, 21558810 and 5 more]; YWHAE (BIND/IntAct/DIP/BioGRID/HPRD) [PMID 7644510, 10713667, 12871587, 15173315, 27432908, 27880917 and 3 more]; YWHAG (IntAct/BioGRID) [PMID 16672277, 26496610, 27432908, 28514442, 33961781, 36931259].
CDC25B interacts with YWHAH (IntAct/BioGRID/HPRD) [PMID 10713667, 16672277, 26496610, 27432908, 28514442, 33961781 and 1 more]; YWHAQ (IntAct/BioGRID/HPRD) [PMID 10713667, 15629715, 26496610, 28514442, 33961781]; YWHAZ (BIND/IntAct/BioGRID/HPRD) [PMID 10713667, 12764136, 12766774, 15629715, 16672277, 26496610 and 4 more]; ZBTB21 (IntAct/BioGRID) [PMID 27173435]; ZNF638 (IntAct/BioGRID) [PMID 27173435].